Protein modification: SUMO
Caenorhabditis elegans, WormCat

Genes (12):
- aos-1 (SUMO-activating enzyme subunit aos-1)
- F36D4.5 (Desumoylating isopeptidase 1 homolog)
- gei-17 (E3 SUMO-protein ligase gei-17)
- smo-1 (Small ubiquitin-related modifier)
- uba-2 (SUMO-activating enzyme subunit uba-2)
- ubc-9 (SUMO-conjugating enzyme UBC9)
- uev-2 (UBC core domain-containing protein)
- ulp-1 (Sentrin-specific protease)
- ulp-2 (Ubiquitin-like protease 2;Ubiquitin-like protease family profile domain-containing protein)
- ulp-3 (Ubiquitin-like protease family profile domain-containing protein)
- ulp-4 (Ubiquitin-like protease 4)
- ZK1248.11 (E3 SUMO-protein ligase NSE2)
